Set: establishment of epithelial cell polarity (GO:0090162)
Species: Drosophila melanogaster
Database: FlyEnrichr library GO Biological Process GeneRIF Predicted zscore
Set type: genes predicted for the term from their co-expression with genes already linked to it

Genes (27):
- AGO2 (Argonaute 2)
- Akap200 (A kinase anchor protein 200)
- Akt (Akt kinase)
- aop (anterior open)
- Cdc42 (Cell division cycle 42)
- cnk (connector enhancer of ksr)
- cpa (capping protein alpha)
- cpb (capping protein beta)
- CycY (Cyclin Y)
- Cyfip (Cytoplasmic FMR1 interacting protein)
- Dark (Death-associated APAF1-related killer)
- Ge-1 (Ge-1)
- Iswi (Imitation SWI)
- kuz (kuzbanian)
- l(2)gd1 (lethal (2) giant discs 1)
- Lam (Lamin)
- loco (locomotion defects)
- mop (myopic)
- Pak (p21-activated kinase)
- Pak3 (Pak3)
- Pi3K92E (Phosphatidylinositol 3-kinase 92E)
- pins (partner of inscuteable)
- Sec6 (Secretory 6)
- SMC1 (Structural maintenance of chromosomes 1)
- spi (spitz)
- sqh (spaghetti squash)
- Src42A (Src oncogene at 42A)
